Organism: Homo sapiens
Source: Gene Ontology annotations
Aspect: molecular function
Evidence codes: IBA biological aspect of ancestor; IDA direct assay; IEA electronic annotation; IGI genetic interaction; IMP mutant phenotype; ISS sequence or structural similarity; TAS traceable author statement

Genes annotated directly (19):
- KCNC1: enables, ISS; IBA; IEA
- KCNA6: enables, IDA PMID:2347305; IBA
- KCNE3: contributes to, IBA
- KCNC2: enables, ISS; IBA; IEA
- KCNE2: contributes to, IDA PMID:10219239; IBA
- KCNB2: enables, TAS PMID:9612272; ISS
- KCNH2: enables, IGI with RNF207 (part of membrane repolarization during cardiac muscle cell action potential) PMID:25281747; IDA PMID:7736582
- KCNA1: enables, IDA PMID:19912772; IMP PMID:8845167; IBA; IEA
- KCNA5: enables, IDA PMID:12130714; IMP PMID:19343045; IDA PMID:1986382; IBA; 1 more
- KCNB1: enables, IDA PMID:10484328; IDA PMID:11852086; IDA PMID:1283219; IDA PMID:19074135; 4 more
- KCNH8: enables, IDA PMID:11897058; IEA
- KCNS3: enables, TAS PMID:10484328
- KCNE5: contributes to, IBA
- KCNE4: contributes to, IBA
- KCNH5: enables, IDA PMID:11943152; IDA PMID:12135768; IDA PMID:24133262; IDA PMID:36928654; 1 more
- KCNH1: enables, IDA PMID:11943152; IDA PMID:22732247; IDA PMID:27005320; IDA PMID:27325704; 3 more
- KCNQ1: contributes to, IDA PMID:10400998; IDA PMID:11299204; IDA PMID:19646991; IDA PMID:8900283; 1 more | enables, IDA PMID:12522251; IDA PMID:24184248; IDA PMID:24269949; IDA PMID:25037568
- KCNA2: enables, TAS PMID:1715584; ISS; IBA; IEA
- KCNE1: contributes to, IDA PMID:10400998; IDA PMID:11299204; IDA PMID:12522251; IDA PMID:19646991; 3 more | enables, IDA PMID:24269949

Genes annotated directly: enables, IBA (6):
KCNC4 KCNA7 KCNA10 KCNA4 KCNA3 KCNC3

Complexes and other annotated entities (1):
- Voltage-gated potassium channel complex variant 2: enables, IMP (part of membrane repolarization during cardiac muscle cell action potential) PMID:25281747

GO term: delayed rectifier potassium channel activity
Enables the transmembrane transfer of a potassium ion by a delayed rectifying voltage-gated channel. A delayed rectifying current-voltage relation is one where channel activation kinetics are time-dependent, and inactivation is slow.
Identifier: GO:0005251
Parent terms: is a voltage-gated potassium channel activity
